MP_ABNORMAL_LENS_FIBER_MORPHOLOGY
Mus musculus, MSigDB 2026.2.Mm, Mammalian Phenotype Ontology

any structural anomaly of the elongated cells of the crystalline lens of the eye

Exact source: MP:0002840

Members (50):
Pxdn, Lgr4, Cryga, Gja8, Bcar3, Myh9, Cryba1, Pygo2, Crygd, Hsf4, Tpm2, Fgf10, Gje1, Rb1, Lss, Sipa1l3, Crygb, Cpox, Tbc1d20, Cryab, Alkbh1, Nrcam, Cryaa, Crygs, Fyco1,
Atf4, Selenof, Pax6, Nhs, Ank2, Bfsp2, Tdrd7, Srebf2, Bmal1, Crygc, Foxe3, Loxl1, Pank4, Abi2, Cryge, Gbf1, Bfsp1, Sparc, Maf, Mip, Bin3, Agps, Crybb2, Pex7, Lim2
